# positive regulation of protein transport

Organism: Canis lupus familiaris
Source: Gene Ontology annotations
Aspect: biological process
Evidence codes: IEA electronic annotation

Any process that activates or increases the frequency, rate or extent of the directed movement of a protein into, out of or within a cell, or between cells, by means of some agent such as a transporter or pore.

Genes annotated directly (1):
- TNF (tumor necrosis factor): involved in, IEA

Further genes annotated to more specific terms (105):
- A0A8I3MLP2
- ADCY8 (adenylate cyclase 8)
- AKAP5 (A-kinase anchoring protein 5)
- ANKRD1 (ankyrin repeat domain 1)
- ANP32B (acidic nuclear phosphoprotein 32 family member B)
- ANXA13 (annexin A13)
- APBB3 (amyloid beta precursor protein binding family B member 3)
- APOE (apolipoprotein E)
- ATP13A2 (ATPase cation transporting 13A2)
- B3GAT3 (beta-1,3-glucuronyltransferase 3)
- BAG3 (BAG cochaperone 3)
- BCAP31 (B cell receptor associated protein 31)
- BLK (BLK proto-oncogene, Src family tyrosine kinase)
- C1QTNF3 (C1q and TNF related 3)
- C2CD2L (C2CD2 like)
- CAMK1 (calcium/calmodulin dependent protein kinase I)
- CAPN10 (calpain 10)
- CD2AP (CD2 associated protein)
- CDH1 (cadherin 1)
- CEP131 (centrosomal protein 131)
- CHP2 (calcineurin like EF-hand protein 2)
- CLN3 (CLN3 lysosomal/endosomal transmembrane protein, battenin)
- CNST (consortin, connexin sorting protein)
- DMAP1 (DNA methyltransferase 1 associated protein 1)
- DOC2B (double C2 domain beta)
- ECT2 (epithelial cell transforming 2)
- EDEM1 (ER degradation enhancing alpha-mannosidase like protein 1)
- EDEM2 (ER degradation enhancing alpha-mannosidase like protein 2)
- EFCAB7 (EF-hand calcium binding domain 7)
- EP300 (E1A binding protein p300)
- EXPH5 (exophilin 5)
- F2RL1 (F2R like trypsin receptor 1)
- FFAR1 (free fatty acid receptor 1)
- FGB (fibrinogen beta chain)
- FGG (fibrinogen gamma chain)
- GAS6 (growth arrest specific 6)
- GCG (glucagon)
- GCK (glucokinase)
- GHRL (ghrelin and obestatin prepropeptide)
- GOLPH3L (golgi phosphoprotein 3 like)
- GPER1 (G protein-coupled estrogen receptor 1)
- HCLS1 (hematopoietic cell-specific Lyn substrate 1)
- HDAC3 (histone deacetylase 3)
- ICE1 (interactor of little elongation complex ELL subunit 1)
- INS (insulin)
- IPO5 (importin 5)
- IRS2 (insulin receptor substrate 2)
- ISL1 (ISL LIM homeobox 1)
- KIF20B (kinesin family member 20B)
- LEP (leptin)
- LRRC8A (leucine rich repeat containing 8 VRAC subunit A)
- MAVS (mitochondrial antiviral signaling protein)
- MCU (mitochondrial calcium uniporter)
- MLLT6 (MLLT6, PHD finger containing)
- MLXIPL (MLX interacting protein like)
- NLGN2 (neuroligin 2)
- NNAT (neuronatin)
- NR1H4 (nuclear receptor subfamily 1 group H member 4)
- OAZ1 (ornithine decarboxylase antizyme 1)
- OAZ2 (ornithine decarboxylase antizyme 2)
- OAZ3 (ornithine decarboxylase antizyme 3)
- OR51E2 (olfactory receptor family 51 subfamily E member 2)
- PCM1 (pericentriolar material 1)
- PCNT (pericentrin)
- PDCD10 (programmed cell death 10)
- PGRMC1 (progesterone receptor membrane component 1)
- PIK3R2 (phosphoinositide-3-kinase regulatory subunit 2)
- PLK3 (polo like kinase 3)
- POFUT3 (protein O-fucosyltransferase 3)
- POFUT4 (protein O-fucosyltransferase 4)
- PPID (peptidylprolyl isomerase D)
- PRKCD (protein kinase C delta)
- PRKD1 (protein kinase D1)
- PTPN22 (protein tyrosine phosphatase non-receptor type 22)
- PTPN23 (protein tyrosine phosphatase non-receptor type 23)
- RAB29 (RAB29, member RAS oncogene family)
- RAN (RAN, member RAS oncogene family)
- RAPGEF3 (Rap guanine nucleotide exchange factor 3)
- RBM22 (RNA binding motif protein 22)
- RFX6 (regulatory factor X6)
- RIPOR1 (RHO family interacting cell polarization regulator 1)
- SIRT6 (sirtuin 6)
- SLC2A2 (solute carrier family 2 member 2)
- SOX4 (SRY-box transcription factor 4)
- STX4 (syntaxin 4)
- SYTL4 (synaptotagmin like 4)
- TCF7L2 (transcription factor 7 like 2)
- TGFB1 (transforming growth factor beta 1)
- TGFB2 (transforming growth factor beta 2)
- TGFB3 (transforming growth factor beta 3)
- TLR2 (toll like receptor 2)
- TLR4 (toll like receptor 4)
- TM7SF3 (transmembrane 7 superfamily member 3)
- TMED10 (transmembrane p24 trafficking protein 10)
- TMEM181 (transmembrane protein 181)
- TPR (translocated promoter region, nuclear basket protein)
- TRH (thyrotropin releasing hormone)
- TRIM28 (tripartite motif containing 28)
- TRPM5 (transient receptor potential cation channel subfamily M member 5)
- UBR5 (ubiquitin protein ligase E3 component n-recognin 5)
- UCN3 (urocortin 3)
- VPS28 (VPS28 subunit of ESCRT-I)
- XPO4 (exportin 4)
- ZFAND1 (zinc finger AN1-type containing 1)
- ZPR1 (ZPR1 zinc finger)

Identifier: GO:0051222
Synonyms: up regulation of protein transport; up-regulation of protein transport; upregulation of protein transport
Parent terms: is a positive regulation of transport; is a regulation of protein transport; is a positive regulation of protein localization; is a positive regulation of establishment of protein localization
Regulates: positively regulates protein transport
Child terms with annotated genes: positive regulation of Golgi to plasma membrane protein transport (3); positive regulation of protein secretion (52); positive regulation of intracellular protein transport (45); positive regulation of lipoprotein transport (2); positive regulation of retrograde protein transport, ER to cytosol (3); positive regulation of ubiquitin-dependent endocytosis (1)
